GO term: nuclear chromosome
Species: Rattus norvegicus
Database: Gene Ontology annotations
Description: A chromosome that encodes the nuclear genome and is found in the nucleus of a eukaryotic cell during the cell cycle phases when the nucleus is intact.
Identifier: GO:0000228
Parent terms: is a chromosome; part of nuclear lumen
Child terms with annotated genes: condensed nuclear chromosome (108); GINS complex (5); Swr1 complex (14); Barr body (4); nuclear origin of replication recognition complex (8); perichromatin fibrils (8); epsilon DNA polymerase complex (5); nucleolar chromatin (1); Ino80 complex (15); Swi5-Sfr1 complex (2); Slx1-Slx4 complex (2); Set3 complex (2); nuclear replication fork (45); Rpd3L-Expanded complex (2); Sin3-type complex (11); CMG complex (11)
Aspect: cellular component
Evidence codes: IBA biological aspect of ancestor; IDA direct assay; IEA electronic annotation; ISO sequence orthology; ISS sequence or structural similarity

Genes annotated directly (14):
- Chd1 (chromodomain helicase DNA binding protein 1): is active in, ISO
- Exosc9 (exosome component 9): located in, ISS; IEA; ISO
- Eme1 (essential meiotic structure-specific endonuclease 1): is active in, IEA; ISO
- E2f1 (E2F transcription factor 1): located in, IDA PMID:24250814
- Smarcb1 (SWI/SNF related BAF chromatin remodeling complex subunit B1): located in, IEA
- Rpa1 (replication protein A1): located in, IEA
- Ncapd2 (non-SMC condensin I complex, subunit D2): colocalizes with, IEA | located in, ISO
- Fignl1 (fidgetin-like 1): located in, ISS; ISO
- Hcfc1 (host cell factor C1): located in, IDA PMID:24250814
- Mcm2 (minichromosome maintenance complex component 2): located in, IEA
- Top1 (DNA topoisomerase I): colocalizes with, IEA | located in, ISO
- Spo11 (SPO11 initiator of meiotic double strand breaks): is active in, IBA
- Hmga2 (high mobility group AT-hook 2): located in, ISS; ISO
- Ik (IK cytokine): colocalizes with, ISS | located in, ISO

Genes annotated directly: located in, IEA; ISO (5):
Blm Macroh2a1 Setx Slx4 Smc2

Genes annotated directly: located in, ISO (10):
- Rad51 (RAD51 recombinase)
- Slx1b (SLX1 homolog B, structure-specific endonuclease subunit)
- Pinx1 (PIN2/TERF1 interacting, telomerase inhibitor 1)
- Top2a (DNA topoisomerase II alpha)
- Birc5 (baculoviral IAP repeat-containing 5)
- Spidr (scaffold protein involved in DNA repair)
- Baz1a (bromodomain adjacent to zinc finger domain, 1A)
- Zbtb32 (zinc finger and BTB domain containing 32)
- Atrx (ATRX, chromatin remodeler)
- Hnrnpu (heterogeneous nuclear ribonucleoprotein U)

Further genes annotated to more specific terms (224):
Ncapg2, Mcm10, Orc2, H2ac1, Swi5, Uchl5, H2ac21, Sycp2, Hist1h2ac, Chek1, Hspa2, Rpa3l1, Phf12, Mcm7, Ercc5, Brca2, Mcm6, Smarcad1, Ino80, LOC134484030, Srcap, Rsph1, Sycp1, Mcm3, Clock,
Eme2, Tfpt, Smc3, Setd5, Fkbp6, 3830403N18Rikl, Bcas2, Xlr3a, Prpf19, Nek2, Suds3, Sycp3, Mlh3, Chmp1a, Syce3, Brd8, Lrif1, H2ac18, Ino80b, Pole2, Tex11, Add3, Plrg1, Cfdp1, Tardbp,
Rad9a, Cdx2, Ago3, Orc4, Pola2, H2ac23, Ruvbl1, Topbp1, Smarca5, Incenp, Kifap3, Etaa1, Actr5, Rad50, Mre11, Mcrs1, Sun2, Shoc1, Yy1, Srsf2, Tex12, Sinhcaf, Mlh1, Plk1, Cdc45,
Mcm4, Kat5, Tubg1, Mei4, Prim1, Kmt2e, LOC100911047, Ino80e, Pold1, Brd4, Pold3, Gins4, Iho1, Smarcal1, Rev1, Pola1, Ncaph, Parp1, Dnmt3l, Ncapd3, Gins1, Zmiz2, Lrwd1, Rrs1, Rnf212,
Msh5, Sfr1, Tonsl, P3h4, Znhit1, Helb, Slc5a8, H2ac20, Cdc5l, Ep400, H2ax, Pole4l1, Lrpprc, Xlr4a, Twnk, Zranb3, Ing2, Smchd1, Hus1, LOC134486336, H2ac10, Rpa3, Rpa2, Ncaph2, Syn1,
Syce1, H1f6, Baz1b, Hist1h2ai, Msh4, Syce2, Pole, LOC100910554, Ccnb1ip1, Psmc3ip, Hdac2, Pold2, Smc1b, Smc1a, Syce1l, Mcm5, Orc6, hist1h2ail2, Trex1, Trim24, Prim2, Timeless, Sycp3l2, Gins2, Sycp2l,
Trrap, Cpsf6, Gins3, Nufip1, Macroh2a2, Ing3, Rad21l1, Pcna, Six6os1, LOC134479640, Mus81, Actr6, Wapl, Rad51c, Hltf, Smc4, Actr8, H2ac4, H2aj, Sirt7, Csnk2a1, Rad21, Dmap1, H2ac25, Hist1h2al1,
Pole4, Mms22l, Xpa, Orc3, Rad9b, Rnf212b, Sin3b, Pole3, Hdac1, Carm1, Stag3, Hist1h2af, Ino80d, Vps72, H2ac12, Lig3, Actl6a, Ino80c, Rad1, Xrcc3, Rec8, Ruvbl2, Hist2h2aa2, Ncapg, Hormad1,
Hist1h2an, Hormad2, Pold4, Fam9b, Orc1, Brms1, Smarca4, Sin3a, Orc5, LOC134484028, Dmc1, Tipin, Ttn, Hist1h2ah, Nifk, Wdhd1, Anp32e, Brca1, Nol6, Dhx9, Morf4l1, Nfrkb, Kash5, Rcc1
